Transcription factor: sem-2 (Transcription factor sem-2) (part 1 of 5)
Species: Caenorhabditis elegans
Database: TF2DNA, genes with a predicted binding site upstream

Predicted targets (13680):
21ur-10032, 21ur-11407, 21ur-11728, 21ur-12313, 21ur-13395, 21ur-14437, 21ur-14652, 21ur-14670, 21ur-14916, 21ur-14945, 21ur-15319, 21ur-15364, 21ur-15405, 21ur-15455, 21ur-15540, 21ur-2108, 21ur-9334, 2L52.1, 2RSSE.2, 6R55.2, aagr-1, aagr-4, aak-1, aak-2, aakb-1,
aakb-2, aakg-1, aakg-4, aakg-5, aap-1, aars-1, aars-2, aat-4, aat-7, aat-8, aat-9, aatf-1, abce-1, abcf-1, abcf-2, abch-1, abcx-1, abf-1, abf-3, abf-4, abf-5, abf-6, abhd-11.2, abhd-14, abhd-3.1,
abhd-3.2, abhd-5.1, abi-1, abl-1, abt-4, abt-6, abts-1, abts-2, abts-3, abts-4, abu-1, abu-11, abu-14, abu-2, abu-3, abu-6, abu-7, abu-9, AC7.3, AC8.10, AC8.11, AC8.12, AC8.3, AC8.4, AC8.7,
acaa-2, acbp-1, acbp-3, acbp-4, acbp-6, acbp-7, acbp-8, acc-1, acc-2, acc-3, acc-4, acd-1, acd-2, acd-3, acd-4, acd-5, acdh-12, acdh-13, acdh-5, acdh-6, acdh-7, acdh-8, acdh-9, ace-1, ace-2,
ace-4, acin-1, acl-11, acl-13, acl-2, acl-3, acl-6, acl-7, acl-9, acly-1, aco-2, acox-1.2, acox-1.3, acox-3, acp-2, acp-4, acp-5, acp-6, acp-7, acr-10, acr-11, acr-12, acr-16, acr-17, acr-18,
acr-19, acr-20, acr-21, acr-23, acr-24, acr-25, acr-3, acr-5, acr-6, acr-8, acs-1, acs-10, acs-11, acs-12, acs-14, acs-15, acs-16, acs-17, acs-18, acs-19, acs-21, acs-22, acs-24, acs-3, acs-4,
acs-5, acs-6, acs-7, acsd-1, act-1, act-2, act-3, act-5, actl-1, acy-2, acy-3, acy-4, ada-2, adah-1, adal-1, adbp-1, adbp-2, add-1, add-2, adh-5, adm-2, adm-4, adpr-1, adr-1, adr-2,
adt-1, adt-2, adt-3, aex-1, aex-2, aex-3, aex-5, aex-6, aexr-2, aexr-3, affl-1, affl-2, afmd-2, age-1, agl-1, agns-1, ags-3, agt-1, agt-2, agxt-1, AH10.2, AH6.17, AH6.3, AH9.1, ahcy-1,
ahr-1, ahsa-1, ain-1, air-1, air-2, ajm-1, akap-17A, akt-2, aldo-2, alg-1, alg-2, alg-3, alg-4, alg-5, algn-1, algn-10, algn-11, algn-12, algn-13, algn-14, algn-2, algn-3, algn-5, algn-6, algn-7,
algn-8, algn-9, alh-10, alh-11, alh-12, alh-13, alh-2, alh-3, alh-4, alh-5, alh-7, alh-9, alkb-7, allo-1, aly-2, aly-3, ama-1, aman-2, aman-3, amdh-1, amn-1, ampd-1, amt-1, amt-2, amt-3,
amt-4, amx-1, amx-3, anat-1, anc-1, angl-1, ani-1, ani-2, ani-3, anmt-1, anmt-3, anoh-2, anp-1, anr-11, ant-1.2, ant-1.3, ant-1.4, apa-2, apb-1, apc-1, apc-10, apc-11, apc-17, apd-3, ape-1,
aph-2, apm-1, apm-3, apn-1, appg-1, apr-1, aprt-1, aps-1, aps-2, aps-3, apt-9, aptf-1, aptf-3, aptf-4, apx-1, aqp-1, aqp-11, aqp-12, aqp-4, aqp-5, aqp-8, aqp-9, arch-1, ard-1, arf-1,
arf-5, arg-1, argk-1, ari-1.1, ari-1.2, ari-1.3, ari-1.4, ari-2, ark-1, arl-1, arl-13, arl-3, arl-5, arl-8, arle-14, arp-1, arp-6, arr-1, arrd-1, arrd-11, arrd-12, arrd-13, arrd-15, arrd-16, arrd-19,
arrd-2, arrd-21, arrd-22, arrd-23, arrd-3, arrd-5, arrd-8, arrd-9, art-1, arx-1, arx-3, arx-4, arx-5, arx-6, asah-1, asah-2, ascc-1, asd-1, asd-2, asg-2, asic-1, asic-2, asm-1, asm-2, asm-3,
asns-1, asns-2, asp-12, asp-15, asp-16, asp-2, asp-3, asp-4, asp-5, asp-9, atad-3, atat-2, ate-1, atf-2, atf-4, atf-6, atf-7, atg-10, atg-16.1, atg-18, atg-2, atg-4.1, atg-4.2, atg-9, atgp-1,
atgp-2, athp-2, atln-1, atln-2, atm-1, atn-1, atp-1, atp-2, atp-3, atp-4, atp-5, atrn-1, attf-2, attf-6, atx-3, atz-1, ave-1, avr-15, axl-1, B0001.7, B0019.2, B0024.18, B0024.4, B0025.4, B0025.5,
B0034.1, B0034.4, B0034.5, B0034.7, B0035.13, B0035.18, B0035.3, B0041.1, B0041.5, B0198.2, B0205.1, B0205.12, B0205.13, B0205.14, B0205.4, B0205.5, B0205.9, B0207.11, B0207.2, B0207.5, B0207.6, B0207.7, B0207.9, B0212.3, B0218.5,
B0218.7, B0222.1, B0222.10, B0222.11, B0222.5, B0228.1, B0228.6, B0228.7, B0228.8, B0228.9, B0238.13, B0238.15, B0238.9, B0244.10, B0244.15, B0244.5, B0244.6, B0244.7, B0244.9, B0250.18, B0250.8, B0252.5, B0261.6, B0261.8, B0261.9,
B0272.3, B0273.1, B0273.115, B0280.11, B0280.2, B0280.7, B0280.9, B0281.1, B0281.5, B0281.6, B0284.3, B0285.3, B0285.6, B0294.3, B0302.2, B0302.5, B0303.14, B0303.4, B0303.7, B0304.2, B0304.4, B0310.3, B0334.13, B0334.20, B0336.13,
B0336.7, B0348.1, B0348.2, B0353.1, B0361.11, B0361.4, B0365.9, B0379.1, B0379.7, B0391.14, B0393.4, B0393.5, B0393.7, B0393.8, B0393.9, B0395.3, B0403.3, B0403.5, B0403.6, B0410.3, B0416.10, B0416.11, B0416.2, B0416.3, B0416.7,
B0432.10, B0432.11, B0432.8, B0454.5, B0457.2, B0457.6, B0462.5, B0464.6, B0464.9, B0491.6, B0495.5, B0495.7, B0495.9, B0496.1, B0496.6, B0507.1, B0507.15, B0507.2, B0507.4, B0507.5, B0507.6, B0507.8, B0507.9, B0511.11, B0511.12,
B0511.17, B0511.6, B0513.4, B0513.6, B0524.3, B0524.4, B0524.6, B0545.4, B0554.2, B0554.7, B0563.1, B0563.10, B0563.18, B0563.6, B0563.7, B0563.8, B0563.9, B0564.2, B0564.6, B0564.9, baf-1, bag-1, bah-2, BAH-4, bar-1,
bas-1, basl-1, bath-1, bath-10, bath-15, bath-19, bath-2, bath-21, bath-23, bath-25, bath-27, bath-28, bath-3, bath-30, bath-36, bath-37, bath-38, bath-39, bath-40, bath-42, bath-43, bath-44, bath-45, bath-46, bath-47,
bath-5, bath-7, bath-9, baz-2, bbln-1, bbs-1, bbs-4, bbs-9, bca-1, bca-2, bcas-2, bcat-1, bcc-1, bcf-1, bckd-1B, bcl-11, bcl-7, bcmo-1, bcs-1, BE10.1, BE10.3, BE10.4, bed-2, bed-3, ben-1,
best-10, best-11, best-13, best-14, best-16, best-17, best-18, best-19, best-20, best-21, best-22, best-23, best-24, best-25, best-26, best-3, best-5, best-8, best-9, bet-1, bet-2, bgal-1, bgal-2, bgnt-1.1, bgnt-1.3,
bgnt-1.4, bgnt-1.5, bgnt-1.7, bir-1, bir-2, bkip-1, bli-1, bli-3, bli-4, blmp-1, blos-1, blos-2, blos-4, blos-7, blos-8, blos-9, bltp-3B, bmk-1, bnc-1, bpl-1, bra-1, bra-2, brap-2, brc-1, brc-2,
brd-1, bre-1, bre-3, bre-5, brf-1, bris-1, bro-1, btb-1, btb-10, btb-11, btb-12, btb-13, btb-14, btb-15, btb-16, btb-17, btb-2, btb-20, btb-21, btb-3, btb-4, btb-5, btb-7, btb-8, btb-9,
btbd-10, btf-1, bub-1, bub-3, bud-13, bud-31, bug-1, bus-1, bus-10, bus-12, bus-22, bus-28, bus-5, bus-6, bus-8, byn-1, C01A2.1, C01A2.9, C01B10.11, C01B10.3, C01B10.44, C01B10.7, C01B10.9, C01B4.6, C01B4.7,
C01B7.5, C01B9.1, C01C4.3, C01F1.5, C01F6.14, C01G10.1, C01G10.10, C01G10.14, C01G10.15, C01G10.18, C01G10.6, C01G10.7, C01G10.9, C01G12.13, C01G12.16, C01G12.3, C01G12.7, C01G12.9, C01G5.3, C01G5.4, C01G5.5, C01G6.2, C01G6.4, C01G6.9, C01G8.1,
C01H6.8, C02B10.3, C02B10.4, C02B10.6, C02B4.3, C02B8.1, C02B8.12, C02B8.3, C02B8.6, C02B8.7, C02D5.2, C02E7.6, C02E7.7, C02F12.5, C02F12.8, C02F12.9, C02F4.4, C02F4.5, C02F5.12, C02F5.13, C02F5.2, C02F5.3, C02F5.5, C02G6.1, C02G6.3,
C02H6.1, C02H6.3, C03A3.1, C03A3.2, C03A3.3, C03A7.12, C03A7.13, C03B1.1, C03B1.10, C03B1.13, C03B1.14, C03B1.2, C03B1.4, C03B1.6, C03B1.9, C03B8.3, C03C10.2, C03C10.5, C03C10.7, C03C10.9, C03C11.1, C03D6.1, C03E10.1, C03E10.3, C03F11.2,
C03F11.4, C03G5.14, C03G6.17, C03G6.6, C03H12.1, C03H5.4, C03H5.5, C03H5.6, C03H5.9, C04A11.1, C04A11.5, C04B4.1, C04B4.2, C04B4.5, C04B4.6, C04C3.14, C04C3.4, C04C3.6, C04C3.7, C04C3.9, C04E12.4, C04E12.5, C04E6.4, C04E6.5, C04E6.7,
C04E6.8, C04E7.1, C04E7.3, C04E7.4, C04E7.5, C04F12.12, C04F12.6, C04F12.7, C04F12.8, C04F5.2, C04F5.8, C04G2.10, C04G6.2, C04G6.6, C04H4.1, C04H5.1, C05A2.4, C05A9.2, C05B5.1, C05B5.11, C05B5.4, C05C10.2, C05C10.3, C05C10.5, C05C10.7,
C05C12.1, C05C12.4, C05C12.5, C05C12.6, C05C8.1, C05C9.1, C05C9.2, C05D11.1, C05D11.5, C05D12.2, C05D12.4, C05D12.5, C05D12.7, C05D2.8, C05D9.3, C05D9.4, C05D9.7, C05E11.2, C05E11.3, C05E11.6, C05E4.15, C05G5.5, C06A12.3, C06A12.8, C06A5.10,
C06A5.12, C06A5.2, C06A5.3, C06A5.8, C06A6.2, C06A6.4, C06A8.6, C06B3.1, C06B3.16, C06B3.6, C06B8.11, C06B8.2, C06B8.7, C06C3.10, C06C3.12, C06C3.3, C06C3.4, C06C3.7, C06C6.1, C06C6.6, C06C6.7, C06C6.8, C06C6.9, C06E1.1, C06E1.11,
C06E1.9, C06E2.2, C06E2.5, C06E2.9, C06E4.1, C06E4.2, C06E4.3, C06E4.4, C06E4.6, C06E7.2, C06E7.4, C06E7.88, C06E8.5, C06G1.1, C06G3.3, C06G3.4, C06G4.6, C06H5.12, C07A4.2, C07A9.10, C07A9.5, C07B5.6, C07D10.1, C07D8.5, C07D8.6,
C07E3.10, C07E3.3, C07E3.4, C07E3.8, C07E3.9, C07G1.6, C07G1.7, C07G3.10, C07G3.8, C07H4.1, C07H6.2, C07H6.9, C08A9.10, C08B11.9, C08B6.10, C08B6.11, C08B6.14, C08B6.2, C08B6.6, C08B6.8, C08D8.1, C08E3.1, C08E3.13, C08E3.14, C08E3.15,
C08E8.11, C08E8.5, C08E8.6, C08E8.9, C08F1.6, C08F1.8, C08F11.1, C08F11.10, C08F11.12, C08F11.13, C08F11.17, C08F11.2, C08F11.3, C08F8.3, C08F8.9, C08G5.6, C08G5.7, C08G9.1, C08G9.2, C08H9.15, C08H9.16, C08H9.18, C09B7.2, C09B8.3, C09B8.8,
C09B9.7, C09B9.85, C09D4.1, C09D4.3, C09D4.4, C09D4.9, C09E7.10, C09E7.4, C09E7.6, C09E7.7, C09E7.9, C09E8.4, C09F5.3, C09F9.2, C09G1.2, C09G1.3, C09G12.17, C09G12.5, C09G4.4, C09G5.13, C09G5.7, C09G9.1, C09G9.5, C09G9.8, C09H10.5,
C09H10.9, C09H5.1, C09H5.7, C10A4.1, C10A4.13, C10A4.2, C10A4.3, C10A4.4, C10A4.6, C10A4.7, C10A4.9, C10B5.1, C10C5.3, C10C5.4, C10C5.5, C10C6.13, C10C6.3, C10C6.7, C10E2.1, C10E2.2, C10E2.4, C10E2.5, C10F3.7, C10G11.10, C10G11.6,
C10G11.8, C10G8.2, C10G8.3, C10G8.4, C10G8.8, C11D2.3, C11E4.6, C11E4.7, C11E4.8, C11G10.1, C11G10.2, C11G6.2, C11H1.5, C12D12.3, C12D12.4, C12D5.4, C12D5.9, C12D8.13, C12D8.20, C12D8.21, C12D8.9, C13A10.1, C13A2.12, C13A2.2, C13A2.4,
C13A2.7, C13A2.9, C13B4.1, C13B7.6, C13B9.2, C13C4.6, C13C4.7, C13C4.8, C13F10.6, C13G3.1, C13G5.2, C14A11.2, C14A11.5, C14A11.6, C14A11.9, C14A4.12, C14A4.13, C14A4.7, C14A4.8, C14A6.12, C14A6.13, C14A6.3, C14A6.6, C14A6.7, C14A6.8,
C14B1.3, C14B1.7, C14B4.2, C14B9.10, C14B9.2, C14B9.3, C14C10.1, C14C10.2, C14C11.4, C14C6.3, C14C6.7, C14E2.11, C14E2.3, C14E2.4, C14E2.5, C14E2.7, C14F11.4, C14H10.2, C15A11.7, C15B12.1, C15B12.2, C15B12.3, C15B12.4, C15B12.8, C15C6.1,
C15C6.2, C15C6.3, C15C7.4, C15C7.6, C15C8.5, C15F1.1, C15F1.2, C15F1.5, C15H11.11, C15H11.13, C15H7.4, C15H9.2, C15H9.3, C15H9.4, C15H9.5, C15H9.9, C16A11.4, C16A11.5, C16A11.7, C16A3.2, C16A3.5, C16A3.6, C16B8.4, C16C10.13, C16C10.8,
C16C10.9, C16C2.4, C16C4.1, C16C4.17, C16C8.11, C16C8.12, C16C8.14, C16C8.16, C16C8.17, C16C8.18, C16C8.20, C16C8.21, C16C8.22, C16C8.4, C16C8.5, C16C8.7, C16C8.9, C16D2.1, C16D2.3, C16D6.1, C16D9.3, C16D9.4, C16D9.5, C16D9.6, C16D9.8,
C16D9.9, C16E9.1, C16H3.3, C17A2.3, C17A2.4, C17B7.10, C17B7.12, C17B7.2, C17B7.3, C17B7.5, C17B7.8, C17B7.9, C17C3.1, C17C3.15, C17C3.3, C17C3.5, C17C3.6, C17C3.9, C17D12.5, C17D12.9, C17E4.1, C17E4.10, C17E4.19, C17E4.2, C17E4.20,
C17E7.12, C17F3.1, C17F3.3, C17F4.11, C17F4.12, C17F4.3, C17F4.7, C17F4.8, C17G1.14, C17G1.2, C17G1.5, C17G10.1, C17H1.2, C17H11.1, C17H11.2, C17H11.5, C17H11.6, C17H12.10, C17H12.11, C17H12.2, C17H12.5, C17H12.6, C17H12.8, C18A11.1, C18A11.3,
C18A11.4, C18A11.6, C18A3.10, C18A3.11, C18A3.3, C18A3.7, C18B10.6, C18B12.4, C18B2.3, C18B2.4, C18B2.5, C18C4.5, C18D1.2, C18D11.3, C18D11.6, C18D11.7, C18D11.9, C18D4.4, C18D4.6, C18E3.3, C18E9.7, C18E9.8, C18E9.9, C18G1.1, C18G1.8,
C18H2.2, C18H2.3, C18H2.4, C18H2.5, C18H7.1, C18H7.10, C18H7.11, C18H7.12, C18H7.13, C18H7.4, C18H7.5, C18H7.6, C18H7.7, C18H9.1, C18H9.5, C18H9.6, C23F12.3, C23G10.10, C23G10.11, C23G10.2, C23G10.7, C23H3.5, C23H3.9, C23H4.6, C23H5.15,
C23H5.8, C24A11.1, C24A11.2, C24A11.5, C24A11.6, C24A3.1, C24A3.2, C24A3.4, C24A8.5, C24B5.4, C24B9.3, C24D10.2, C24D10.4, C24D10.5, C24D10.9, C24H10.2, C24H10.3, C24H10.4, C24H11.1, C24H11.2, C24H12.12, C24H12.2, C24H12.4, C24H12.7, C25A1.1,
C25A1.16, C25A11.10, C25A11.2, C25A6.1, C25A8.1, C25A8.5, C25B8.8, C25D7.10, C25D7.16, C25D7.5, C25D7.9, C25E10.12, C25E10.13, C25E10.16, C25E10.4, C25E10.5, C25F6.1, C25F6.6, C25F6.8, C25F9.11, C25F9.12, C25F9.14, C25F9.15, C25F9.2, C25F9.4,
C25F9.5, C25F9.8, C25G4.2, C25G4.3, C25G4.7, C25G4.8, C25H3.14, C25H3.15, C25H3.17, C25H3.3, C25H3.8, C26B2.2, C26B2.5, C26B2.8, C26B9.1, C26B9.2, C26B9.5, C26B9.6, C26B9.7, C26C6.10, C26C6.4, C26C6.6, C26C6.8, C26C6.9, C26D10.3,
C26D10.4, C26D10.6, C26D10.7, C26E6.12, C26F1.1, C26G2.2, C26H9A.3, C27A12.4, C27A2.12, C27A2.7, C27A7.3, C27A7.8, C27A7.9, C27B7.6, C27B7.7, C27B7.9, C27C12.1, C27C12.3, C27C12.4, C27C7.7, C27D6.1, C27D6.11, C27D6.3, C27D8.2, C27D8.3,
C27D8.4, C27D9.1, C27D9.2, C27F2.10, C27F2.6, C27F2.7, C27H2.2, C27H5.2, C27H6.8, C27H6.9, C28A5.1, C28A5.2, C28A5.6, C28C12.1, C28D4.10, C28D4.4, C28D4.5, C28D4.7, C28D4.8, C28F5.1, C28G1.10, C28G1.2, C28G1.6, C28H8.2, C28H8.3,
C28H8.5, C28H8.7, C29A12.22, C29E4.10, C29E4.13, C29E4.14, C29E4.15, C29F3.7, C29F4.3, C29F5.1, C29F7.1, C29F7.10, C29F7.2, C29F7.3, C29F9.12, C29F9.6, C29F9.8, C29F9.9, C29G2.1, C29G2.2, C29G2.3, C29G2.6, C29H12.2, C30A5.10, C30A5.16,
C30A5.4, C30B5.2, C30B5.6, C30E1.2, C30E1.3, C30E1.4, C30E1.7, C30E1.8, C30F12.4, C30F12.5, C30F8.3, C30G12.1, C30G12.2, C30G12.3, C30G12.4, C30G12.6, C30G4.2, C30G4.5, C30G4.7, C30G7.4, C30G7.5, C30H6.12, C30H6.8, C31A11.13, C31B8.1,
C31B8.16, C31B8.9, C31C9.6, C31C9.7, C31E10.4, C31E10.5, C31E10.6, C31G12.1, C31G12.3, C31H1.2, C31H1.7, C31H2.14, C31H2.3, C31H5.1, C31H5.4, C31H5.6, C31H5.7, C32B5.15, C32B5.7, C32D5.10, C32D5.11, C32D5.12, C32D5.4, C32E12.1, C32E8.1,
C32H11.11, C32H11.3, C33A11.2, C33A12.19, C33A12.4, C33B4.2, C33B4.5, C33C12.1, C33C12.12, C33D3.3, C33D3.4, C33D3.5, C33D9.10, C33D9.13, C33D9.3, C33D9.6, C33D9.8, C33E10.1, C33E10.10, C33E10.5, C33E10.8, C33F10.12, C33F10.4, C33F10.8, C33G3.4,
C33G3.5, C33H5.1, C33H5.16, C34B2.11, C34B2.9, C34B4.3, C34B4.4, C34B7.1, C34C12.1, C34C6.2, C34D10.1, C34D4.10, C34D4.3, C34D4.4, C34E10.10, C34E10.9, C34E11.2, C34E11.7, C34E7.3, C34F11.1, C34F11.2, C34F11.5, C34F6.11, C34F6.12, C34F6.5,
C34F6.7, C34G6.3, C34H4.1, C34H4.2, C34H4.5, C35A11.2, C35A11.3, C35A5.10, C35A5.3, C35A5.4, C35A5.6, C35B1.2, C35B1.4, C35B1.5, C35B1.9, C35B8.3, C35C5.8, C35C5.9, C35D10.1, C35D10.12, C35D10.17, C35D10.5, C35D10.6, C35D10.7, C35D6.3,
C35D6.4, C35E7.10, C35E7.3, C35E7.6, C35E7.7, C35E7.9, C36A4.4, C36B1.11, C36B1.6, C36B7.1, C36B7.2, C36B7.4, C36B7.8, C36C5.12, C36C9.4, C36C9.5, C36C9.6, C36E6.2, C36E6.8, C36E8.4, C37A2.8, C37A5.11, C37A5.3, C37A5.5, C37A5.6,
C37A5.7, C37C3.10, C37C3.11, C37C3.12, C37C3.9, C37E2.3, C37H5.13, C38C10.3, C38C3.3, C38C3.4, C38C3.6, C38C3.7, C38C6.3, C38C6.5, C38D4.7, C38D9.2, C38D9.8, C38H2.2, C38H2.3, C39B10.3, C39B10.4, C39B5.14, C39B5.2, C39B5.5, C39B5.6,
C39D10.1, C39D10.11, C39D10.7, C39D10.8, C39D10.9, C39E9.12, C39E9.7, C39E9.8, C40A11.6, C40A11.7, C40C9.3, C40C9.4, C40H1.8, C40H1.9, C40H5.7, C41C4.9, C41D11.10, C41D11.3, C41D11.9, C41D7.1, C41G11.1, C41G6.16, C41G7.15, C41G7.7, C41H7.2,
C41H7.9, C42C1.12, C42C1.8, C42C1.9, C42D4.13, C42D8.1, C43D7.7, C43D7.8, C43E11.12, C43E11.5, C43E11.9, C43F9.11, C43F9.5, C44B11.1, C44B11.6, C44B12.3, C44B12.6, C44B12.9, C44C1.1, C44C1.6, C44C10.12, C44C10.6, C44C10.7, C44C11.6, C44E4.5,
C44F1.1, C44H4.6, C44H4.8, C44H9.6, C45B11.2, C45B11.5, C45B11.6, C45B2.2, C45B2.3, C45B2.6, C45B2.8, C45E5.1, C45G3.4, C45G9.10, C45G9.11, C45G9.14, C45G9.2, C45G9.4, C45G9.6, C45G9.8, C45G9.9, C45H4.13, C45H4.18, C46A5.4, C46C11.3,
C46C11.4, C46C2.2, C46C2.3, C46C2.5, C46C2.6, C46C2.7, C46E10.1, C46E10.2, C46E10.3, C46E10.9, C46F11.4, C46F11.6, C46F2.1, C46F4.3, C46G7.1, C46G7.2, C46G7.5, C46H11.1, C46H11.10, C46H11.2, C46H11.3, C46H11.7, C46H3.2, C46H3.3, C47A10.12,
C47A10.16, C47A4.1, C47A4.3, C47A4.5, C47B2.2, C47C12.2, C47D12.2, C47D12.4, C47E12.10, C47E12.11, C47E12.12, C47E12.13, C47E12.14, C47E12.2, C47E12.9, C47E8.11, C47E8.3, C47E8.4, C47E8.9, C47F8.1, C47F8.3, C47F8.6, C47G2.3, C48B4.10, C48B4.11,
C48B4.12, C48B4.13, C48B4.3, C48B4.6, C48B4.7, C48B4.9, C48B6.10, C48B6.2, C48B6.9, C48D5.3, C48E7.1, C48E7.6, C48E7.7, C49A1.1, C49A1.10, C49A9.1, C49A9.3, C49A9.5, C49A9.6, C49A9.9, C49C3.11, C49C3.15, C49C3.20, C49C3.21, C49C3.6,
C49C3.7, C49C3.8, C49C3.9, C49C8.1, C49C8.2, C49C8.3, C49C8.6, C49F5.3, C49F5.5, C49F5.6, C49F5.8, C49F8.1, C49G7.1, C49G7.10, C49G9.2, C49H3.12, C49H3.16, C49H3.3, C49H3.4, C50A2.3, C50B6.1, C50B6.3, C50B6.9, C50B8.6, C50C3.1,
C50C3.19, C50C3.5, C50D2.1, C50D2.10, C50D2.2, C50D2.6, C50E10.1, C50E10.2, C50E3.11, C50E3.12, C50E3.13, C50E3.15, C50E3.5, C50E3.6, C50E3.9, C50F2.1, C50F2.2, C50F2.5, C50F4.1, C50F4.10, C50F4.12, C50F4.16, C50F4.4, C50F4.8, C50F4.9,
C50F7.3, C50F7.9, C50H11.13, C50H2.13, C50H2.4, C50H2.5, C51E3.10, C52A10.3, C52A11.5, C52B11.5, C52B9.10, C52B9.4, C52B9.8, C52D10.1, C52D10.3, C52E2.3, C52E2.4, C52E2.5, C52G5.3, C53A3.1, C53A5.13, C53A5.16, C53B7.2, C53C11.2, C53C11.5,
C53C7.3, C53D5.1, C53D5.3, C53D6.10, C53D6.6, C53D6.7, C53D6.8, C53H9.2, C53H9.3, C54A12.3, C54C8.12, C54C8.3, C54C8.4, C54D1.7, C54D10.10, C54D10.13, C54D10.4, C54D10.5, C54D10.9, C54E10.1, C54E10.11, C54E10.7, C54E10.8, C54E4.5, C54F6.15,
C54F6.16, C54F6.17, C54F6.18, C54F6.5, C54F6.6, C54G10.1, C54G4.2, C54G4.3, C54G4.4, C54G4.5, C54G4.7, C54G6.2, C54G6.3, C54G7.1, C54H2.4, C55A1.1, C55A1.11, C55A1.15, C55A1.4, C55A1.6, C55A1.7, C55A1.9, C55A6.10, C55A6.3, C55A6.7,
C55B6.1, C55B7.11, C55B7.3, C55C2.4, C55C3.1, C55C3.3, C55C3.4, C55C3.6, C55C3.7, C55C3.8, C55H1.1, C56A3.4, C56A3.5, C56C10.6, C56C10.7, C56E6.2, C56E6.4, C56E6.7, C56E6.9, C56G2.15, C56G2.4, C56G7.2, caap-1, cab-1, cacn-1,
cah-2, cah-5, cal-3, cal-4, cal-7, calf-1, calm-1, calu-2, cam-1, camt-1, cand-1, car-1, cas-1, cas-2, cash-1, casy-1, cat-1, cat-2, cat-4, cat-6, catp-5, catp-6, catp-7, catp-8, cav-2,
cbd-1, cblc-1, cbp-2, cbp-3, cbs-1, cbs-2, CC8.3, cca-1, ccar-1, ccb-1, ccch-1, ccch-2, ccch-5, cccp-1, ccct-1, ccd-5, ccdc-12, ccdc-149, ccep-135, ccep-290, ccg-1, ccm-2, ccm-3, ccnk-1, ccpp-1,
ccpp-6, cct-1, cct-3, cct-4, cct-6, cct-7, ccz-1, CD4.1, CD4.5, CD4.8, cdap-2, cdc-14, cdc-25.3, cdc-25.4, cdc-37, cdc-48.1, cdc-48.2, cdc-50.B, cdc-5L, cdc-6, cdc-73, cdd-1, cdd-2, cdf-1, cdf-2,
cdh-10, cdh-3, cdh-5, cdh-7, cdh-9, cdk-1, cdk-11.1, cdk-12, cdk-2, cdk-4, cdk-5, cdk-7, cdk-9, cdka-1, cdkl-1, cdkr-3, cdl-1, cdr-1, cdr-3, cdr-4, cdr-6, cdt-2, CE7X_3.2, cebp-1, cec-1,
cec-10, cec-2, cec-3, cec-5, cec-6, cec-8, ced-11, ced-13, ced-3, ced-4, ced-5, ced-6, ced-8, ced-9, ceeh-1, ceeh-2, ceh-1, ceh-100, ceh-12, ceh-13, ceh-14, ceh-16, ceh-19, ceh-2, ceh-20,
ceh-22, ceh-23, ceh-28, ceh-31, ceh-32, ceh-33, ceh-36, ceh-37, ceh-38, ceh-39, ceh-40, ceh-41, ceh-43, ceh-44, ceh-45, ceh-48, ceh-5, ceh-51, ceh-53, ceh-54, ceh-62, ceh-63, ceh-7, ceh-74, ceh-75,
ceh-76, ceh-79, ceh-81, ceh-82, ceh-85, ceh-86, ceh-91, ceh-99, cel-1, cep-1, cepr-104.1, cepr-104.2, cepr-104.3, cept-1, cept-2, cerk-1, cert-1, ces-1, ces-2, cest-1.1, cest-1.2, cest-10, cest-13, cest-16, cest-17,
cest-19, cest-2.1, cest-2.2, cest-24, cest-25, cest-26, cest-28, cest-29, cest-3, cest-30, cest-31, cest-33, cest-34, cest-5.1, cest-5.2, cest-6, cest-7, cest-8, cest-9.1, cest-9.2, cex-1, cey-1, cey-2, cey-3, cey-4,
cfap-36, cfh-1, cfim-1, cfim-2, cfp-1, cgef-1, cgh-1, cgp-1, cgr-1, cgt-1, cgt-2, chaf-1, chc-1, chca-1, chch-3, chd-1, chd-3, chdh-1, chdp-1, che-1, che-10, che-13, che-2, che-3, che-7,
chhy-1, chil-1, chil-10, chil-11, chil-12, chil-13, chil-15, chil-17, chil-18, chil-2, chil-21, chil-23, chil-25, chil-26, chil-28, chil-3, chil-4, chil-5, chil-6, chil-7, chil-8, chil-9, chk-1, chk-2, chkr-2,
chn-1, cho-1, chpf-1, cht-2, cht-3, cht-6, chtb-2, chtb-3, chtl-1, chts-1, chup-1, chw-1, ciao-2B, cic-1, cid-1, cids-1, cids-2, cin-4, cip-2A, cir-1, cisd-3.1, cisd-3.2, cit-1.2, citk-1, cka-1,
cka-2, ckb-1, ckb-2, ckc-1, cki-1, cki-2, ckk-1, ckr-1, cks-1, cky-1, clc-1, clc-10, clc-11, clc-14, clc-17, clc-18, clc-19, clc-2, clc-20, clc-24, clc-25, clc-26, clc-27, clc-3, clc-30,
clc-31, clc-32, clc-33, clc-5, clc-7, clc-8, cle-1, clec-1, clec-100, clec-102, clec-104, clec-105, clec-106, clec-108, clec-109, clec-11, clec-110, clec-112, clec-115, clec-116, clec-118, clec-121, clec-122, clec-126, clec-127,
clec-128, clec-129, clec-13, clec-130, clec-131, clec-133, clec-134, clec-135, clec-137, clec-138, clec-139, clec-141, clec-143, clec-144, clec-145, clec-148, clec-149, clec-15, clec-150, clec-151, clec-156, clec-157, clec-160, clec-162, clec-164,
clec-165, clec-166, clec-167, clec-169, clec-170, clec-172, clec-173, clec-176, clec-178, clec-179, clec-18, clec-180, clec-181, clec-182, clec-183, clec-184, clec-186, clec-187, clec-188, clec-189, clec-19, clec-191, clec-193, clec-194, clec-195,
clec-196, clec-197, clec-198, clec-199, clec-2, clec-20, clec-203, clec-204, clec-205, clec-207, clec-208, clec-211, clec-212, clec-213, clec-214, clec-218, clec-221, clec-222, clec-224, clec-225, clec-226, clec-227, clec-228, clec-230, clec-232,
clec-233, clec-234, clec-238, clec-24, clec-240, clec-242, clec-243, clec-244, clec-246, clec-247, clec-248, clec-249, clec-25, clec-250, clec-251, clec-252, clec-253, clec-255, clec-256, clec-257, clec-260, clec-261, clec-262, clec-263, clec-264,
clec-266, clec-27, clec-28, clec-29, clec-3, clec-32, clec-34, clec-35, clec-36, clec-38, clec-39, clec-40, clec-42, clec-48, clec-5, clec-51, clec-52, clec-53, clec-54, clec-55, clec-56, clec-58, clec-59, clec-60, clec-61,
clec-62, clec-63, clec-64, clec-66, clec-68, clec-7, clec-71, clec-73, clec-75, clec-76, clec-77, clec-78, clec-79, clec-80, clec-83, clec-84, clec-85, clec-86, clec-88, clec-9, clec-90, clec-94, clec-97, clec-98, clec-99,
clh-2, clh-3, clh-4, clh-6, clhm-1, clik-2, clik-3, clip-1, clk-1, clk-2, cln-3.1, cln-3.2, cln-3.3, clp-1, clp-10, clp-2, clp-3, clp-6, clp-7, clp-9, clpf-1, clpr-1, clr-1, cls-1, clsp-1,
clx-1, cmd-1, cmtr-1, cmtr-2, cnc-1, cnc-10, cnc-11, cnc-2, cnc-3, cnc-4, cnc-5, cnc-7, cnc-8, cnc-9, cnep-1, cng-2, cng-3, cni-1, cnk-1, cnnm-2, cnnm-3, cnnm-4, cnnm-5, cnt-2, cnx-1,
coa-3, coa-5, coa-6, coel-1, cogc-2, cogc-3, cogc-4, cogc-5, cogc-6, coh-1, coh-3, col-101, col-103, col-106, col-110, col-113, col-114, col-115, col-116, col-118, col-120, col-122, col-125, col-126, col-127,
col-129, col-13, col-130, col-132, col-135, col-139, col-14, col-141, col-142, col-143, col-145, col-148, col-150, col-151, col-152, col-154, col-156, col-158, col-159, col-160, col-162, col-164, col-165, col-166, col-168,
col-169, col-170, col-171, col-172, col-174, col-176, col-177, col-178, col-179, col-180, col-181, col-182, col-183, col-184, col-185, col-187, col-19, col-2, col-34, col-35, col-38, col-39, col-40, col-41, col-48,
col-49, col-50, col-53, col-54, col-55, col-56, col-60, col-61, col-63, col-65, col-68, col-7, col-72, col-73, col-75, col-76, col-77, col-78, col-8, col-81, col-83, col-84, col-85, col-86, col-89,
col-9, col-90, col-91, col-94, col-95, col-97, comp-1, comt-1, comt-2, comt-3, copd-1, cope-1, copg-1, copz-1, coq-1, coq-2, coq-4, coq-5, coq-6, coq-8, cor-1, cosa-1, cox-14, cox-15, cox-18,
cox-5A, cox-5B, cox-6A, cox-6B, cox-7C, cpar-1, cpb-1, cpb-2, cpb-3, cpd-1, cpd-2, cpf-1, cpg-1, cpg-18, cpg-19, cpg-2, cpg-20, cpg-23, cpg-24, cpg-3, cpg-8, cpg-9, cpi-2, cpin-1, cpl-1,
cpn-2, cpn-3, cpna-1, cpna-2, cpna-3, cpna-4, cpr-3, cpr-8, cps-6, cpsf-1, cpsf-2, cpsf-3, cpsf-4, cpt-2, cpt-3, cpt-4, cpt-6, cpx-1, cpx-2, cpz-2, cra-1, crb-1, crb-3, crh-2, cri-2,
cri-3, crld-1, crls-1, crmb-1, crml-1, crn-1, crn-2, crn-3, crn-5, crn-6, crn-7, cror-1, cror-2, crp-1, csb-1, csc-1, csn-2, csn-5, csn-6, csp-1, csp-3, csq-1, csr-1, cst-1, cst-2,
ctbp-1, ctdh-1, cTel3X.1, cTel55X.1, ctf-8, ctg-1, ctl-1, ctl-2, ctl-3, ctnb-1, ctps-1, ctr-9, cts-1, ctsa-1.1, ctsa-1.2, ctsa-2, ctsa-3.1, ctsa-4.1, ctsa-4.2, cua-1, cubn-1, cul-1, cul-3, cul-4, cul-5,
cul-6, cup-14, cup-15, cup-16, cup-4, cup-5, cus-2, cut-1, cut-2, cut-4, cut-5, cut-6, cuti-1, cutl-1, cutl-11, cutl-14, cutl-15, cutl-16, cutl-17, cutl-19, cutl-20, cutl-21, cutl-22, cutl-23, cutl-24,
cutl-27, cutl-28, cutl-5, cutl-6, cutl-7, cutl-8, cutl-9, cwc-15, cwf-19L1, cwn-1, cwn-2, cwp-2, cwp-5, cya-1, cya-2, cyb-2.1, cyb-2.2, cyb-3, cyc-1, cyc-2.2, cye-1, cyh-1, cyk-1, cyl-1, cylc-2,
cyn-1, cyn-10, cyn-12, cyn-13, cyn-15, cyn-16, cyn-17, cyn-2, cyn-4, cyn-5, cyn-6, cyn-7, cyn-8, cyp-13A1, cyp-13A10, cyp-13A11, cyp-13A12, cyp-13A2, cyp-13A4, cyp-13A6, cyp-13B1, cyp-13B2, cyp-14A1, cyp-14A2, cyp-14A3,
cyp-14A4, cyp-14A5, cyp-23A1, cyp-25A1, cyp-25A2, cyp-25A3, cyp-25A4, cyp-29A2, cyp-29A3, cyp-29A4, cyp-31A2, cyp-31A3, cyp-31A5, cyp-32A1, cyp-32B1, cyp-33A1, cyp-33C1, cyp-33C2, cyp-33C3, cyp-33C4, cyp-33C5, cyp-33C7, cyp-33C8, cyp-33C9, cyp-33D1,
cyp-33D3, cyp-33E1, cyp-33E2, cyp-33E3, cyp-34A1, cyp-34A10, cyp-34A2, cyp-34A6, cyp-34A7, cyp-34A8, cyp-35A1, cyp-35A3, cyp-35A5, cyp-35B1, cyp-35B3, cyp-35C1, cyp-35D1, cyp-36A1, cyp-37A1, cyp-37B1, cyp-42A1, cyp-43A1, cyp-44A1, cysl-3, cysl-4
